tRNA (L-threonylcarbamoyladenosine(37)-C2) methyltransferase activity
Mus musculus, Gene Ontology annotations

Catalysis of the reaction: S-adenosyl-L-methionine + tRNA containing N6-threonylcarbamoyladenosine at position 37 = S-adenosyl-L-homocysteine + tRNA containing N6-methylthreonylcarbamoyladenosine at position 37.

Identifier: GO:0089715
Synonyms: tRNA (L-threonylcarbamoyladenosine(37)-C(2)) methyltransferase activity; tRNA (L-threonylcarbamoyladenosine37-C2-) methyltransferase activity; tRNA m6t6A37 methyltransferase activity
Parent terms: is a tRNA (adenine) methyltransferase activity
Aspect: molecular function
Evidence codes: IBA biological aspect of ancestor; IEA electronic annotation; ISO sequence orthology; ISS sequence or structural similarity

Genes annotated directly (1):
- Trmo (tRNA methyltransferase O): enables, ISS; IBA; IEA; ISO
